phosphatase activity
Candida albicans SC5314, Gene Ontology annotations

Catalysis of the hydrolysis of a phosphoric monoester, releasing a phosphate.

Identifier: GO:0016791
Synonyms: phosphoric monoester hydrolase activity
Parent terms: is a phosphoric ester hydrolase activity
Child terms with annotated genes: sn-glycerol 1-phosphatase activity (1); acid phosphatase activity (5); alkaline phosphatase activity (5); histidinol-phosphatase activity (1); polynucleotide 5'-phosphatase activity (3); phosphoprotein phosphatase activity (42); nucleotidase activity (7); phosphatidylglycerophosphatase activity (1); phosphoglycolate phosphatase activity (3); carbohydrate phosphatase activity (5); L-phosphoserine phosphatase activity (1); lipid phosphatase activity (8); sn-glycerol 3-phosphatase activity (1); acireductone synthase activity (1); polynucleotide 3'-phosphatase activity (1); sedoheptulose-bisphosphatase activity (2); sorbitol-6-phosphatase activity (1); inositol phosphate phosphatase activity (5); phosphatidylinositol phosphate phosphatase activity (7); ribitol-5-phosphatase activity (1)
Aspect: molecular function
Evidence codes: IBA biological aspect of ancestor; IDA direct assay; IEA electronic annotation; IMP mutant phenotype; NAS non-traceable author statement

Genes annotated directly (9):
- INP51 (phosphoinositide 5-phosphatase): enables, IMP PMID:38776129; IEA
- CAALFM_C209250WA (uncharacterized protein): enables, IEA; IBA
- RHR2 (glycerol-1-phosphatase): enables, NAS PMID:15378749
- INP52: enables, IMP PMID:38776129; IEA
- CAALFM_C112170CA (uncharacterized protein): enables, IEA; IBA
- PPZ1 (salt homeostasis regulator): enables, IDA PMID:22343349; IEA
- SRG1: enables, IDA PMID:35523365
- VIP1: enables, IMP PMID:37913846
- INP54: enables, IMP PMID:38776129; IEA

Genes annotated directly: enables, IEA (8):
CAALFM_C108780WA CAALFM_C207140WA CAALFM_C300570CA CAALFM_C303860WA CAALFM_C603040CA PHO113 PHO8 SAC1

Genes annotated directly: enables, IBA (13):
- CAALFM_C100520WA (phosphoglycerate mutase)
- CAALFM_C108240CA (uncharacterized protein)
- CAALFM_C306920WA (putative phosphomutase)
- CAALFM_C307430WA (acid phosphatase)
- CAALFM_C500750CA (uncharacterized protein)
- CAALFM_C703500WA (putative serine/threonine-protein phosphatase)
- CAALFM_CR02060WA (uncharacterized protein)
- CAALFM_CR10200WA (uncharacterized protein)
- HRT2 (putative methyltransferase)
- OCA1 (putative tyrosine protein phosphatase)
- OCA6 (protein-tyrosine-phosphatase)
- PGA12 (Pga12p)
- SIW14 (putative tyrosine protein phosphatase)

Further genes annotated to more specific terms (73):
PTP1, CAALFM_C400580WA, SMP2, CAALFM_C108860CA, CAALFM_C400530CA, CAALFM_C106800WA, PPT1, CAALFM_C600700CA, PPS1, SAL6, CAALFM_C600230WA, PHO114, HAL21, CAALFM_C101400CA, SIT4, CAALFM_C401300WA, CAALFM_C201860CA, CAALFM_C207420WA, CAALFM_C502220CA, CDC14, DPP2, SER2, CAALFM_C104640WA, ISN1, DOG1,
YVH1, CAALFM_C400700CA, PTC7, HAL22, PPG1, PTC1, PPH3, PTC5, PPH21, CAALFM_CR05160CA, CAALFM_C307460WA, CAALFM_C700840CA, FBP1, CAALFM_C504360CA, SPO7, PTC2, CMP1, GLC7, CAALFM_C102320CA, PHO112, PHO15, MIH1, TPS2, PHO100, PHO13,
PTC8, PTC4, CWH8, SSU72, DPP3, PTP3, CAALFM_CR08550WA, CAALFM_C503930CA, LTP1, DPP1, CAALFM_C203780CA, TPD3, CAALFM_C301510WA, CET1, CAALFM_C202290CA, CAALFM_C703650WA, PTC6, TEP1, CAALFM_C207790CA, PTP2, CPP1, CAALFM_CR03020CA, CAALFM_C601340CA
